TEX35 (Homo sapiens): relations recorded in curated interaction databases

TEX35 interacts with ACTA2 (BioGRID) [PMID 33961781]; ADRB2 (IntAct) [PMID 32814053]; BIRC6 (BioGRID) [PMID 26186194]; BLOC1S1 (IntAct/BioGRID) [PMID 26186194, 28514442, 33961781]; BLOC1S2 (IntAct/BioGRID) [PMID 26186194, 28514442, 33961781]; BLOC1S5 (IntAct/BioGRID) [PMID 26186194, 28514442, 33961781]; BORCS5 (IntAct/BioGRID) [PMID 26186194, 28514442, 33961781]; BORCS7 (IntAct/BioGRID) [PMID 26186194, 28514442, 33961781]; BRAP (IntAct/BioGRID) [PMID 25820252]; C14orf119 (IntAct/BioGRID) [PMID 32296183]; CALHM4 (IntAct/BioGRID) [PMID 26186194, 28514442, 33961781]; CALML3 (IntAct/BioGRID) [PMID 26186194, 28514442]; CUL5 (IntAct/BioGRID) [PMID 21145461]; DSG4 (IntAct/BioGRID) [PMID 26186194, 28514442, 33961781]; DTNBP1 (IntAct/BioGRID) [PMID 26186194, 28514442, 33961781]; FGFR3 (IntAct) [PMID 32814053]; GLE1 (IntAct) [PMID 32814053]; GOLGA2 (IntAct/BioGRID) [PMID 26186194, 28514442, 33961781]; GOLGB1 (IntAct/BioGRID) [PMID 26186194, 28514442, 33961781]; GORASP1 (IntAct/BioGRID) [PMID 26186194, 28514442, 33961781]; GRIN2C (IntAct) [PMID 32814053]; GSN (IntAct) [PMID 32814053]; HEPHL1 (IntAct/BioGRID) [PMID 26186194, 28514442, 33961781]; HRAS (IntAct) [PMID 32814053]; KDM1A (IntAct/BioGRID) [PMID 23455924].
TEX35 interacts with KXD1 (BioGRID) [PMID 33961781]; LGALS3 (IntAct/BioGRID) [PMID 26186194, 28514442, 33961781]; LRRC15 (IntAct/BioGRID) [PMID 26186194, 28514442, 33961781]; LYG2 (IntAct/BioGRID) [PMID 26186194, 28514442, 33961781]; NUTF2 (IntAct/BioGRID) [PMID 32296183]; P4HB (IntAct) [PMID 32814053]; PADI3 (BioGRID) [PMID 26186194, 33961781]; PLCD1 (IntAct/BioGRID) [PMID 26186194, 28514442, 33961781]; PLP1 (IntAct) [PMID 32814053]; PRMT6 (IntAct/BioGRID) [PMID 23455924]; RABGAP1 (IntAct/BioGRID) [PMID 26186194, 28514442, 33961781]; S100A3 (IntAct/BioGRID) [PMID 26186194, 28514442, 33961781]; SET (IntAct/BioGRID) [PMID 32296183]; SNAPIN (IntAct/BioGRID) [PMID 26186194, 28514442, 33961781]; SPRED1 (IntAct) [PMID 32814053]; SUV39H1 (IntAct/BioGRID) [PMID 23455924]; UBL5 (IntAct/BioGRID) [PMID 32296183]; UBQLN1 (IntAct) [PMID 32814053]; VHL (BioGRID) [PMID 35205757]; VSIG8 (IntAct/BioGRID) [PMID 26186194, 28514442, 33961781]; WASHC3 (IntAct/BioGRID) [PMID 32296183].